Set: RERF-LC-SQ1
Species: Homo sapiens
Database: Harmonizome dataset COSMIC Cell Line Gene CNV Profiles
Description: cell line derived from lung (Cancer Cell Line Encyclopedia)
Set type: cell line
Association: gene-cell line associations by copy number variation of gene across cell lines
Measurement: copy number variation by microarray

High copy number (61):
- CHRD (chordin)
- ABCC5 (ATP binding cassette subfamily C member 5)
- PARL (presenilin associated rhomboid like)
- THPO (thrombopoietin)
- POLR2H (RNA polymerase II, I and III subunit H)
- FAM131A (family with sequence similarity 131 member A)
- HTR3D (5-hydroxytryptamine receptor 3D)
- ABCC5-AS1 (ABCC5 antisense RNA 1)
- MAP6D1 (MAP6 domain containing 1)
- CLCN2 (chloride voltage-gated channel 2)
- EIF4G1 (eukaryotic translation initiation factor 4 gamma 1)
- CAMK2N2 (calcium/calmodulin dependent protein kinase II inhibitor 2)
- ABCF3 (ATP binding cassette subfamily F member 3)
- VWA5B2 (von Willebrand factor A domain containing 5B2)
- EPHB3 (EPH receptor B3)
- EIF2B5 (eukaryotic translation initiation factor 2B subunit epsilon)
- ECE2 (endothelin converting enzyme 2)
- ALG3 (ALG3 alpha-1,3- mannosyltransferase)
- MIR1224 (microRNA 1224)
- HTR3C (5-hydroxytryptamine receptor 3C)
- HTR3E (5-hydroxytryptamine receptor 3E)
- PSMD2 (proteasome 26S subunit ubiquitin receptor, non-ATPase 2)
- YEATS2 (YEATS domain containing 2)
- AP2M1 (adaptor related protein complex 2 subunit mu 1)
- MAGEF1 (MAGE family member F1)
- DVL3 (dishevelled segment polarity protein 3)
- KLHL24 (kelch like family member 24)
- SNHG33 (small nucleolar RNA host gene 33)
- KLHL6 (kelch like family member 6)
- SNORD66 (small nucleolar RNA, C/D box 66)
- C3orf70 (chromosome 3 open reading frame 70)
- B3GNT5 (UDP-GlcNAc:betaGal beta-1,3-N-acetylglucosaminyltransferase 5)
- VPS8 (VPS8 subunit of CORVET complex)
- MCF2L2 (MCF.2 cell line derived transforming sequence-like 2)
- MCCC1 (methylcrotonyl-CoA carboxylase subunit 1)
- LAMP3 (lysosome associated membrane protein 3)
- ATP11B (ATPase phospholipid transporting 11B (putative))
- DCUN1D1 (defective in cullin neddylation 1 domain containing 1)
- USP13 (ubiquitin specific peptidase 13)
- ACTL6A (actin like 6A)
- NDUFB5 (NADH:ubiquinone oxidoreductase subunit B5)
- MRPL47 (mitochondrial ribosomal protein L47)
- GNB4 (G protein subunit beta 4)
- KCNMB3 (potassium calcium-activated channel subfamily M regulatory beta subunit 3)
- PEX5L (peroxisomal biogenesis factor 5 like)
- MFN1 (mitofusin 1)
- ZNF639 (zinc finger protein 639)
- TTC14 (tetratricopeptide repeat domain 14)
- FXR1 (FMR1 autosomal homolog 1)
- FLJ46066
- DNAJC19 (DnaJ heat shock protein family (Hsp40) member C19)
- CCDC39 (coiled-coil domain 39 molecular ruler complex subunit)
- LINC00578 (long independently transcribed non-coding RNA 578)
- ZMAT3 (zinc finger matrin-type 3)
- PPP1R9A (protein phosphatase 1 regulatory subunit 9A)
- KCNMB2 (potassium calcium-activated channel subfamily M regulatory beta subunit 2)
- PIK3CA (phosphatidylinositol-4,5-bisphosphate 3-kinase catalytic subunit alpha)
- EPHA6 (EPH receptor A6)
- TBL1XR1 (TBL1X/Y related 1)
- SOX2 (SRY-box transcription factor 2)
- SOX2-OT (SOX2 overlapping transcript)

Low copy number (25):
- SPATA31A6 (SPATA31 subfamily A member 6)
- EEF1DP3 (eukaryotic translation elongation factor 1 delta pseudogene 3)
- MIR491 (microRNA 491)
- SNORA30 (small nucleolar RNA, H/ACA box 30)
- FOCAD (focadhesin)
- HACD4 (3-hydroxyacyl-CoA dehydratase 4)
- CNTNAP3B (contactin associated protein family member 3B)
- IFNB1 (interferon beta 1)
- IFNW1 (interferon omega 1)
- IFNA21 (interferon alpha 21)
- IFNA4 (interferon alpha 4)
- IFNA16 (interferon alpha 16)
- IFNA17 (interferon alpha 17)
- IFNA14 (interferon alpha 14)
- IFNA10 (interferon alpha 10)
- IFNA7 (interferon alpha 7)
- IFNA22P (interferon alpha 22, pseudogene)
- IFNA5 (interferon alpha 5)
- KLHL9 (kelch like family member 9)
- IFNA6 (interferon alpha 6)
- IFNA13 (interferon alpha 13)
- IFNA2 (interferon alpha 2)
- IFNA8 (interferon alpha 8)
- IFNA1 (interferon alpha 1)
- IFNE (interferon epsilon)
